Ovarian small cell carcinoma
Homo sapiens, Enrichr library Rare Diseases GeneRIF ARCHS4 Predictions

Set type: genes associated with a disease
Resource: https://www.ncbi.nlm.nih.gov/gene/about-generif

Genes (200):
SEPTIN9, MYO1E, AP3D1, FLII, ANKRD52, CCAR2, AKT1, CARM1, NECTIN2, PBX2, PTBP1, PDIA4, EPHB4, LMNA, CERS2, VCP, CLPTM1, ADAM15, PDIA3, CHPF2, VPS37C, SMG5, HNRNPL, CTNNA1, ABCC1,
GAA, ADAM9, UBA1, FLNB, INF2, DVL3, EIF4G1, KHSRP, ZC3H7B, APLP2, CTNND1, SUPT6H, NUCB1, IRAK1, PLXNB2, RAB1B, LASP1, TJP2, GNB1, SMARCD2, SLC39A1, PCNX3, SERPINH1, VAV2, WDR1,
TRIP10, NHSL3, TFE3, ACIN1, TRAF7, PSMD3, SNX33, GCN1, MYH9, TMEM63B, CALR, COPG1, RRBP1, PACSIN2, TAOK2, TMED9, DAG1, SRC, RAB5C, EIF3B, SCAF1, GRINA, CAPNS1, CENPB, CEP170B,
ACTN4, PCDH1, U2AF2, NACC1, JPT2, RAD23B, TTYH3, CYFIP1, GPR107, EEF2, HDGF, SHC1, SLC39A7, INPPL1, APH1A, SZRD1, CLTC, RAB35, AKT1S1, LMNB2, GTF3C1, MAPKAPK2, TPD52L2, DNM2, ITGB5,
SPINT1, PKM, UPF1, TM9SF3, SPINDOC, SH3PXD2B, SELENON, MOGS, PLCB3, PHRF1, LSR, TBC1D9B, KDM5C, NDST1, NCOR2, NOMO1, CD276, LRP5, PRKCSH, TRIM28, HYOU1, ABL1, ATXN2L, BAG6, P4HB,
PTPRF, NFE2L1, CDC42BPB, ARHGEF11, GANAB, SURF4, PTPA, IER3, CAPN1, MGAT4B, ACTN1, CNOT3, PGAP6, SCRIB, B4GALT5, STRN4, TM9SF4, SDC4, PIEZO1, ERGIC1, CNOT12, BLTP2, TPM4, NIBAN2, ISY1-RAB43,
HNRNPUL1, NOP9, GATAD2A, OGFR, LAMP1, NELFB, SDF4, PTTG1IP, UBE2Z, ECE1, GNB2, LRRC59, INTS1, AGRN, FAM120A, FLNA, F11R, YKT6, FBXL19, HUWE1, MINK1, GNA12, SEC16A, TRIM25, CHMP4B,
MMP14, APP, ARHGAP35, MLEC, PRRC2A, ATXN7L3, COL18A1, CORO1B, ERF, SLC4A2, ZDHHC5, EHD4, SACK1H, MYO1C, SLC7A1, MYOF, HDLBP, SBNO2, SEC61A1, BCAR1, CANT1, RCC2, TKT, GIPC1, BCL9L
